Curated Gene Ontology annotations of one organism
Evidence codes: IDA direct assay

viral release from host cell by cytolysis (biological process, GO:0044659)
- PlyG (N-acetylmuramoyl-L-alanine amidase): involved in, IDA PMID:12192412

Organism: Bacillus phage Gamma
